regulatory ncRNA 3'-end processing
Aspergillus nidulans FGSC A4, Gene Ontology annotations

Any process involved in forming the mature 3' end of a regulatory non-coding RNA molecule.

Identifier: GO:0043628
Parent terms: is a RNA 3'-end processing; is a regulatory ncRNA processing
Aspect: biological process
Evidence codes: IEA electronic annotation

Genes annotated directly (1):
- ANIA_03657 (exosome catalytic subunit DIS3): involved in, IEA
